Organism: Schizosaccharomyces pombe
Source: Gene Ontology annotations
Aspect: cellular component
Evidence codes: IBA biological aspect of ancestor; IEA electronic annotation; IGI genetic interaction; IPI physical interaction

Genes annotated directly (4):
- spp1 (DNA primase catalytic subunit Spp1): part of, IPI PMID:14766746; IBA
- spp2 (DNA primase large subunit Spp2): part of, IPI PMID:14766746; IBA
- spb70: part of, IPI PMID:14766746; IBA
- pol1: part of, IPI PMID:14766746; IGI with SGD:S000005046 PMID:8423854; IBA; IEA

GO term: alpha DNA polymerase:primase complex
A complex of four polypeptides, comprising large and small DNA polymerase alpha subunits and two primase subunits, which are capable of catalyzing the synthesis of an RNA primer on the lagging strand of replicating DNA and the subsequent synthesis of a small stretch of DNA. The smaller of the two primase subunits alone can catalyze oligoribonucleotide synthesis.
Identifier: GO:0005658
Synonyms: DNA polymerase alpha:primase complex; heterotetrameric polymerase alpha holoenzyme
Parent terms: is a DNA polymerase complex; is a nuclear DNA-directed RNA polymerase complex; part of nuclear replisome
